# ZNF703 (zinc finger protein 703)

Organism: Homo sapiens
Source: ChEA3 tissue library, urinary
Content: genes co-expressed with the factor in samples of this tissue

Co-expressed genes (300):
ZNF598, ADIPOR1P2, RBM20, ESRRAP1, PKD1P6, NBPF17P, GBP1P1, EEF1A1P2, SLC25A1P3, BICC1, CEP57L1P1, FKBP4P6, PKNOX2, GJD2, ZNF574, AC002069.5, EIF4A1P7, RPL7AP73, KSR1P1, NXT1P1, HMGB1P48, AC009299.5, AC006538.4, RNPS1P1, INSM1,
DNAJB5P1, GBX2, AJM1, NPM1P14, HNRNPFP1, FEM1AP2, RPS2P52, PRR18, CDC42SE1, AC003006.7, RP11-41L14.1, RPL4P5, RP11-710M11.1, FAM90A14, CTD-2033A16.2, ACTBP8, RPL5P7, RP11-90H3.1, TUBBP1, AC037459.4, RPS2P45, SEPTIN7P4, MKNK2P1, RP6-186E3.1, RP11-552E4.2,
RP11-166J5.1, HMGB2P1, PBX2P1, RP5-1107A17.2, RP3-469D22.1, RP11-296P7.4, RP11-2C24.5, SEPTIN7P5, RP11-227D13.2, HSPA8P8, POM121L3P, NHP2P2, RP11-296L22.7, ACTG1P16, RP11-356O22.4, ZFP64P1, RP5-1128N12.2, AL050303.12, FAM90A8, RP11-395C17.1, HMX1, RPL7P54, LRFN1, CTB-33G10.1, POM121L8P,
NUTF2P8, KRT18P42, GNG13, AC002310.13, HNRNPCL3, FRMD8P1, RP1-309K20.6, FOXD1, GAPDHP2, RP11-627K11.1, FSCN1P1, FEM1AP1, PPP1R26P1, SCAF1, TBPL2, FOXO3B, PIEZO1P2, SMIM45, FOXB1, AP000354.2, WBP1LP6, CCT6P4, GSC2, CHCHD2P6, RP11-713C19.2,
FCGR2A, NBPF13P, RP11-496I2.4, PRELID3BP6, AC098826.4, RP11-377D9.1, BCAR1P1, VRK3, RP11-424C20.2, MAPK8IP2, CTD-2571E19.3, NF1P5, RPL27AP5, RP5-827C21.1, BCLAF1P1, RSPH6A, METTL8P1, KCNJ18, ERICH3, KRT18P25, TUBB8P4, URB2, FAM90A9, RP11-361F15.5, RPL21P127,
RP11-274J15.2, HOMER2P2, LPCAT2BP, ZNF282, EPHA8, AC093698.1, LMTK1, RP11-261C10.8, ZNF807P, RP11-476M19.1, FAM90A5, CAPN15, SKI, RP11-6K23.1, P2RY11, KRT18P17, MRPS21P6, BHLHA9, RP11-533F5.2, RP11-552O4.2, TNRC18P3, XRCC6P2, ZXDA, RP5-837M10.1, RPS2P6,
RPS26P28, KIF26A, SETD1B, AC092170.1, FAM90A3, AC127383.1, RP11-561B11.1, ANP32D, EEF1GP5, PHB1P11, SCAND3, RPSAP10, RP11-528A10.1, RP11-467L19.11, RP11-278L15.6, RP11-125H8.1, ZC3H4, RPL9P18, ARHGDIA, MBD3, ALG1L14P, PGGT1BP2, RP3-347M6.2, AC012354.8, ATP1A3,
ATP5F1AP3, RPSAP46, EIF4BP8, AC090958.1, PAICSP6, NOXO1, H2AC3P, HNRNPCL4, CCDC166, MNX1, GUCA1B, ISL2, RP11-274J2.1, ATF4P4, MKRN4P, PRR12, CICP20, MAP3K10, RP11-405A12.1, CTD-2375G15.1, HERC2P10, EEF1A1P8, RP11-83J16.1, AC011530.4, PARP1P1,
SPHAR, RPL32P31, NTN3, UTF1, FAM90A16, KMT2B, DUS3L, KRT18P8, OSTF1P1, CCT7P2, PHB1P3, PRRC2A, FASTK, YY1, PROB1, CASKIN1, CTU1, NTF6A, RP11-463C8.4, SOCS7, RP11-12D5.5, KIF4B, RP11-51L5.3, TCAF1P1, ZNF37CP,
PAK4, RP11-366M4.1, FRG2EP, RP11-254A17.1, GJC2, TMEM105, ELK2AP, PGAM1P9, HSP90AA2P, RPL3P10, RP11-206P5.2, GAPDHP1, ZNF536, NBPF25P, FBXL19, RPSAP4, UBL4B, RPS24P13, ZNF646, HSP90AA4P, ZNF142, LRP3, TUBBP10, RP11-578F21.10, DRD4,
HNRNPA1P47, NF1P7, RP11-388M20.7, RCC2P7, PPIAP25, ETF1P1, AC003002.4, RP11-1H8.4, AC021016.7, NPM1P33, POM121L4P, RGS9BP, RP11-889L3.1, RPSAP2, ZIC2, FOXI3, CDC20P1, LMTK2, SDK2, RPL7AP11, RP5-961K14.1, TBL3, RP3-337H4.6, RP11-261C10.7, TIGD5,
SH2B2, CICP2, AKR1D1P1, GRIN3B, NUP210P1, TLX3, AC129492.1, YAP1P1, HRK, ZNF787, FEV, KRT18P37, ADAM29, DOT1L, TOX4P1, DHX37, ZNF687, AC002310.11, FBXL14, FZD9, TMEM240, TLX1, MARK2P9, RP11-14K2.1, RP11-289I10.2
